Organism: Mus musculus
Source: miEAA, miRWalk GO mature

microRNAs (2):
mmu-miR-340-5p, mmu-miR-9-5p

microRNA set: GO0014909 smooth muscle cell migration
